# nuclear receptor-mediated glucocorticoid signaling pathway

Organism: Homo sapiens
Source: Gene Ontology annotations
Aspect: biological process
Evidence codes: IDA direct assay; IEA electronic annotation; TAS traceable author statement

A nuclear receptor-mediated signaling pathway initiated by a glucocorticoid binding to an intracellular receptor of the nuclear receptor protein family, and ending with regulation of a downstream cellular process, e.g. transcription.

Genes annotated directly (4):
- NEDD4 (NEDD4 E3 ubiquitin protein ligase): involved in, IDA PMID:8649367
- NR3C1 (nuclear receptor subfamily 3 group C member 1): involved in, IEA
- YWHAH (tyrosine 3-monooxygenase/tryptophan 5-monooxygenase activation protein eta): involved in, IDA PMID:15790729
- CALR (calreticulin): involved in, TAS PMID:8107809

Identifier: GO:0042921
Synonyms: intracellular glucocorticoid receptor signaling pathway
Parent terms: is a nuclear receptor-mediated corticosteroid signaling pathway
